Phenotype: post-vent region
Organism: Danio rerio
Source: ZFIN single-gene phenotypes, by affected structure or process (part 1 of 4)
Aspect: zebrafish anatomy
Further genes annotated only to more specific terms: 597
Organism subdivision which is the part of the body posterior to the vent which includes the anal and caudal fins.
Identifier: ZFA:0001117
Parent terms: is a anatomical entity; is a organism subdivision
Child terms with annotated genes: caudal peduncle (1); caudal fin (366); anal fin (42); post-vent vasculature (410)

Genes whose perturbation gives this phenotype (931):
- unm_m648: (curved ventral) unm_m648<m648> (AB) ZDB-PUB-970210-3
- zc4h2: (curved) zc4h2<ck035a/ck035a> ZDB-PUB-221018-98
- arl15b: (blood circulation disrupted) TL + MO1-arl15b ZDB-PUB-171103-12; (blood circulation disrupted) TL + MO2-arl15b ZDB-PUB-171103-12
- tubb4bb: (curved) WT + MO2-tubb4b ZDB-PUB-161203-11; (curved) WT + MO1-tubb4b ZDB-PUB-161203-11
- dnaaf6: (increased curvature) dnaaf6<hi1392Tg/hi1392Tg> ZDB-PUB-181115-16
- trdn: (curved) WT + MO2-trdn + MO3-trdn ZDB-PUB-210929-14
- ncoa2: (decreased length) WT + MO1-ncoa2 ZDB-PUB-080306-17
- smyd2a: (increased curvature) WT + MO2-smyd2a ZDB-PUB-120727-22; (increased curvature) WT + MO1-smyd2a ZDB-PUB-120727-22
- unm_m161: (quality) unm_m161<m161> (AB) ZDB-PUB-060503-2
- pcdh10b: (morphology) WT + MO2-pcdh10b ZDB-PUB-180401-3
- fktn: (curved ventral) y1Tg + MO2-fktn ZDB-PUB-110921-31; (decreased length) y1Tg + MO2-fktn ZDB-PUB-110921-31
- wnt8a: (decreased length) WT + MO1-wnt8a + MO2-wnt8a ZDB-PUB-011116-4; (decreased size) WT + MO1-wnt8a + MO2-wnt8a ZDB-PUB-011116-4; (decreased length) TU + MO1-wnt8a + MO2-wnt8a ZDB-PUB-110207-18; 8 more
- clmpa: (curled) AB + MO3-clmpa ZDB-PUB-250109-172
- apela (apelin receptor early endogenous ligand): (malformed) apela<a141/a141> (AB/TL) ZDB-PUB-140317-12; (decreased length) apela<zf438/zf438> ZDB-PUB-140106-3; (decreased length) apela<zf439/zf439> ZDB-PUB-140106-3; 1 more
- hecw2a (HECT, C2 and WW domain containing E3 ubiquitin protein ligase 2a): (decreased length) AB + MO1-hecw2a + MO4-tp53 ZDB-PUB-201120-157; (curved) AB + MO1-hecw2a + MO4-tp53 ZDB-PUB-201120-157; (curved) AB + MO2-hecw2a ZDB-PUB-201120-157; 3 more
- gja1b: (bent) WT + MO5-gja1b ZDB-PUB-091221-32
- prickle1a (prickle homolog 1a): (curved ventral) WT + MO1-prickle1a ZDB-PUB-030728-18; (decreased length) WT + MO1-prickle1a ZDB-PUB-030728-18
- sf3b1 (splicing factor 3b, subunit 1): (bent) sf3b1<b460/b460> ZDB-PUB-120510-6
- susd4: (curved) TU + MO1-susd4 ZDB-PUB-100330-41
- celsr3: (kinked) AB/TL + CRISPR1-celsr3 + CRISPR2-celsr3 + CRISPR3-celsr3 + CRISPR4-celsr3 + CRISPR5-celsr3 + CRISPR6-celsr3 ZDB-PUB-240303-6; (knobbled) AB/TL + MO4-celsr3 ZDB-PUB-240303-6; (kinked) AB/TL + MO4-celsr3 ZDB-PUB-240303-6; 2 more
- unm_tm28: (curved) unm_tm28<tm28> ZDB-PUB-060503-2
- isl1a: (curved ventral) AB + MO4-isl1a ZDB-PUB-150401-3; (curved ventral) isl1a<rw436/rw436> ZDB-PUB-101201-20
- vtg1: (bent) vtg1<inr101/inr101> (TU) ZDB-PUB-190807-7; (curved) vtg1<inr101/inr101> (TU) ZDB-PUB-190807-7
- ammecr1 (AMMECR nuclear protein 1): (kinked) TU + MO3-ammecr1 ZDB-PUB-171204-36; (decreased length) TU + MO3-ammecr1 ZDB-PUB-171204-36; (decreased length) TU + MO2-ammecr1 ZDB-PUB-171204-36; 1 more
- pkd2: (curved dorsal) WT + MO3-pkd2 ZDB-PUB-160414-5; (increased curvature) WT + MO3-pkd2 ZDB-PUB-040719-10; (curved) AB + MO3-pkd2 ZDB-PUB-140101-18; 27 more
- bin1b: (bent) AB + MO1-bin1b ZDB-PUB-230720-91; (kinked) AB + MO1-bin1b ZDB-PUB-230720-91; (bent) AB + MO2-bin1b ZDB-PUB-230720-91; 3 more
- thrb: (curved) AB + MO4-thrb ZDB-PUB-160124-1
- msgn1: (has extra parts of type somite) msgn1<fh273/fh273> ZDB-PUB-121205-42; (has extra parts of type somite) WT + MO1-msgn1 ZDB-PUB-121205-42
- usp10 (ubiquitin specific peptidase 10): (curled) AB + MO1-usp10 ZDB-PUB-100105-30
- mettl5: (curved) nl1Tg + MO2-mettl5 ZDB-PUB-191001-1; (curved) nl1Tg + MO1-mettl5 ZDB-PUB-191001-1
- usp11: (curled) AB + MO1-usp11 ZDB-PUB-100105-30
- dicer1: (curved ventral) dicer1<hu715/hu715> ZDB-PUB-110701-1
- lepa: (kinked) WT + MO3-lepa ZDB-PUB-120802-10; (kinked) WT + MO2-lepa ZDB-PUB-120802-10
- ndufa7: (curved) twu34Tg + MO1-ndufa7 ZDB-PUB-201002-204; (decreased length) twu34Tg + MO1-ndufa7 ZDB-PUB-201002-204
- mef2aa (myocyte enhancer factor 2aa): (curved ventral) AB + MO1-mef2aa ZDB-PUB-050823-2; (curved ventral) AB + MO2-mef2aa ZDB-PUB-050823-2; (curved ventral) AB + MO1-mef2aa ZDB-PUB-060906-16; 1 more
- smarce1: (curved dorsal) smarce1<una2/una2> ZDB-PUB-181020-23; (decreased amount) WT + MO1-smarce1 ZDB-PUB-230310-42; (curved dorsal) smarce1<una1/una1> ZDB-PUB-190814-14; 2 more
- irf7: (curved) s356tTg + MO2-irf7 (AB) ZDB-PUB-211116-37
- tfip11: (curved dorsal) tfip11<sa3219/sa3219> (TL) ZDB-PUB-120207-1
- unm_tz227c: (curved dorsal) unm_tz227c<tz227c/tz227c> ZDB-PUB-970210-11
- slc25a42: (bent) AB + MO1-Hsa.SLC25A42 ZDB-PUB-151107-3; (bent) AB + MO2-Hsa.SLC25A42 ZDB-PUB-151107-3
- mastl: (shortened) mastl<kt441b/kt441b> ZDB-PUB-240327-10; (malformed) mastl<kt441b/kt441b> ZDB-PUB-240327-10; (shortened) mastl<kt441b/+>; mastl<kt3002/+> ZDB-PUB-240327-10; 1 more
- rbpja: (structure) WT + MO3-rbpja ZDB-PUB-061116-11
- atp6v1aa: (deformed) AB + MO1-atp6v1aa ZDB-PUB-070212-26
- dub: (curved ventral) WT + MO1-dub ZDB-PUB-061020-8; (decreased length) WT + MO1-dub ZDB-PUB-061020-8; (kinked) WT + MO1-dub ZDB-PUB-061020-8
- zgc:112052: (curved) AB + MO1-zgc:112052 ZDB-PUB-210112-5; (decreased thickness) AB + MO1-zgc:112052 ZDB-PUB-210112-5
- gmds: (curved dorsal) gmds<rw685/rw685>; rw0Tg ZDB-PUB-090417-11; (curved) gmds<p31erb/p31erb> ZDB-PUB-101115-11; (curved) gmds<nfl2/nfl2> (AB) ZDB-PUB-210818-1; 1 more
- fbxo5 (F-box protein 5): (quality) fbxo5<ti245/ti245> ZDB-PUB-060503-2
- ext2: (curved dorsal) ext2<to273b/to273b> ZDB-PUB-970210-29; (curved dorsal) ext2<to79c/to79c> ZDB-PUB-970210-29; (curved dorsal) ext2<tw25e/tw25e> ZDB-PUB-970210-29; 1 more
- bmp2b: (curved) AB + MO3-bmp2b ZDB-PUB-070330-16
- flncb: (malformed) WT + MO1-flncb ZDB-PUB-111130-10
- cep41: (morphology) WT + MO1-cep41 ZDB-PUB-120117-22; (curved) WT + MO1-cep41 ZDB-PUB-120117-22
- gor: (degenerate) gor<m776/m776> (AB) ZDB-PUB-970210-18; (quality) gor<m776> (AB) ZDB-PUB-060503-2
- ca10b: (apoptotic) AB/TL + MO2-ca10b ZDB-PUB-150729-2; (curved) AB/TL + MO2-ca10b ZDB-PUB-150729-2
- kmt2d: (curved) AB + CRISPR14-kmt2d + CRISPR15-kmt2d + CRISPR16-kmt2d ZDB-PUB-240124-10
- gnl2: (apoptotic) gnl2<bw41c/bw41c> ZDB-PUB-131218-11
- rps3a: (curved) AB + MO1-rps3a ZDB-PUB-061229-22; (bent) AB + MO1-rps3a ZDB-PUB-061229-22
- col17a1b: (curved) WT + MO1-col17a1b ZDB-PUB-100806-2
- tnfaip3: (necrotic) AB + MO1-tnfaip3 ZDB-PUB-100105-30; (curled) AB + MO1-tnfaip3 ZDB-PUB-100105-30
- megf6b: (melanocyte increased amount) megf6b<z48/z48> ZDB-PUB-201008-11
- atg5: (decreased length) TU + MO1-atg5 ZDB-PUB-111122-13; (cell death increased occurrence) AB + MO4-atg5 ZDB-PUB-140321-6; (decreased length) TU + MO2-atg5 ZDB-PUB-111122-13
- bnc2: (kinked) AB/TL + CRISPR3-bnc2 ZDB-PUB-190507-29
- unm_tp202: (curved) unm_tp202<tp202> ZDB-PUB-060503-2
- sbds: (curved) WT + MO4-sbds ZDB-PUB-120809-10; (curved) jh1Tg; jh2Tg + MO4-sbds ZDB-PUB-120809-10
- pappaa: (kinked) WT + MO1-pappaa ZDB-PUB-130309-13; (kinked) WT + MO2-pappaa ZDB-PUB-130309-13; (kinked) WT + MO3-pappaa ZDB-PUB-130309-13
- daw1: (curved) AB + CRISPR1-daw1 + CRISPR2-daw1 + CRISPR3-daw1 + CRISPR4-daw1 + CRISPR5-daw1 ZDB-PUB-220622-4; (curved) daw1<b1403/b1403> (AB) ZDB-PUB-220622-4; (curved ventral) AB + MO2-daw1 ZDB-PUB-100625-18; 2 more
- trim33l (tripartite motif containing 33, like): (curved) zf544Tg + MO1-trim33l ZDB-PUB-200930-1
- becn1: (cell death increased occurrence) AB + MO2-becn1 ZDB-PUB-140321-6
- ift74: (curved ventral) TU + MO2-ift74 ZDB-PUB-210204-5; (curved) WT + MO2-ift74 + MO3-ift74 ZDB-PUB-210911-10; (curved) ift74<ouc2031/ouc2031> ZDB-PUB-210911-10; 3 more
- spg11: (deformed) AB + MO3-spg11 ZDB-PUB-120718-41; (increased curvature) AB + MO3-spg11 ZDB-PUB-120718-41
- rabep1: (curved ventral) WT + MO1-rabep1 ZDB-PUB-080331-1
- gon4lb: (quality) gon4lb<tu24/tu24> ZDB-PUB-060503-2; (curved) RW + MO1-gon4lb ZDB-PUB-241106-8; (decreased length) gon4lb<vu66/vu66> ZDB-PUB-180405-9; 6 more
- slf1: (deformed) TU + MO1-slf1 ZDB-PUB-230827-51; (curved) TU + MO1-slf1 ZDB-PUB-230827-51
- ift46: (mislocalised) AB/TU + MO1-ift46 ZDB-PUB-070907-7; (curved dorsal) WT + MO1-ift46 ZDB-PUB-070907-7; (structure) WT + MO1-ift46 ZDB-PUB-070907-7; 2 more
- kcnk1a: (decreased length) twu34Tg + MO1-kcnk1a ZDB-PUB-160423-2; (increased curvature) twu34Tg + MO1-kcnk1a ZDB-PUB-160423-2
- mapk3: (decreased length) WT + MO1-mapk3 ZDB-PUB-071118-49; (curved) WT + MO1-mapk3 ZDB-PUB-071118-49; (deformed) WT + MO3-mapk3 ZDB-PUB-080501-2; 5 more
- eaf2: (decreased length) AB + MO1-eaf2 ZDB-PUB-090424-17
- acd: (curved dorsal) WT + MO2-acd ZDB-PUB-110214-36; (curved dorsal) WT + MO1-acd ZDB-PUB-110214-36
- vtg2: (curved) vtg2<inr103/inr103> ZDB-PUB-231102-9
- tead1b: (curved) TU + MO1-tead1b ZDB-PUB-230827-51; (deformed) TU + MO1-tead1b ZDB-PUB-230827-51
- aldh1a2: (curved ventral) aldh1a2<nz15/nz15> (TU) ZDB-PUB-110719-34
- popdc3: (curved) WT + MO1-popdc3 + MO3-popdc3 ZDB-PUB-191015-17
- smc1a: (bent) AB + MO2-smc1a ZDB-PUB-150725-3; (bent) AB + MO1-smc1a ZDB-PUB-150725-3; (bent) AB + MO3-smc1a ZDB-PUB-150725-3
- kdm2aa: (melanoma present) kdm2aa<sa898/sa898> ZDB-PUB-170815-1
- sav1: (increased curvature) WT + MO1-sav1 ZDB-PUB-141105-4
- capn12: (curved) WT + MO1-capn12 ZDB-PUB-161025-17
- plod1a: (curved dorsal) AB + MO1-plod1a ZDB-PUB-110425-4
- mmp13a.1: (decreased length) AB + MO2-mmp13a.1 ZDB-PUB-070907-18; (kinked) AB + MO2-mmp13a.1 ZDB-PUB-070907-18
- msx3: (curved ventral) AB + MO1-msx3 ZDB-PUB-060501-3
- kcnh1a: (necrotic) AB/TU + MO1-kcnh1a ZDB-PUB-120830-39; (kinked) AB/TU + MO1-kcnh1a ZDB-PUB-120830-39
- slc6a9 (solute carrier family 6 member 9): (movement quality) slc6a9<te301/te301> ZDB-PUB-970210-34; (movement quality) slc6a9<ta51e/ta51e> ZDB-PUB-970210-34; (movement quality) slc6a9<ta229g/ta229g> ZDB-PUB-970210-34
- cfy: (curved) cfy<mi1> ZDB-PUB-060503-2
- desi2: (decreased length) TU + MO1-desi2 ZDB-PUB-080616-12; (curved ventral) TU + MO1-desi2 ZDB-PUB-080616-12
- pak1: (curved) WT + MO1-pak1 ZDB-PUB-090629-31
- alg13: (curled) AB + MO1-alg13 ZDB-PUB-100105-30
- tbc1d32: (increased curvature) WT + MO2-tbc1d32 ZDB-PUB-100223-34; (increased curvature) WT + MO1-tbc1d32 ZDB-PUB-100223-34
- rpe: (curved) WT + MO1-rpe ZDB-PUB-161203-11; (curved) WT + MO2-rpe ZDB-PUB-161203-11
- saxo2: (increased curvature) AB + CRISPR1-saxo2 + CRISPR2-saxo2 + CRISPR3-saxo2 ZDB-PUB-221220-6
- igfals: (truncated) WT + MO1-igfals ZDB-PUB-200825-2
- ccdc80: (curved) WT + MO2-ccdc80 ZDB-PUB-140911-4; (curved) WT + MO1-ccdc80 ZDB-PUB-140911-4
- cfap52: (increased curvature) AB + CRISPR1-cfap52 + CRISPR2-cfap52 + CRISPR3-cfap52 ZDB-PUB-221220-6
- fgf8a: (curved ventral) fgf8a<ti282a/ti282a> ZDB-PUB-970210-11
- usp36: (curled) AB + MO1-usp36 ZDB-PUB-100105-30
- cdh11: (cystic) WT + MO2-cdh11 ZDB-PUB-090716-3; (increased curvature) WT + MO2-cdh11 ZDB-PUB-090716-3; (cell cellular adhesivity post-vent region cell) WT + MO2-cdh11 ZDB-PUB-090716-3
- col11a1a: (curved) col11a1a<bsu1/+> (AB) ZDB-PUB-200904-1; (curved) AB + MO1-col11a1a ZDB-PUB-200904-1
- usp53a: (curled) AB + MO2-usp53a ZDB-PUB-100105-30
- lyve1a: (bent) AB + MO2-lyve1a ZDB-PUB-141209-19
- nop56 (NOP56 ribonucleoprotein homolog): (curved) nop56<sa12582/sa12582> ZDB-PUB-220827-10
- ctnnd2b: (curved) rw0Tg + MO1-ctnnd2b ZDB-PUB-141205-3; (curved) rw0Tg + MO2-ctnnd2b ZDB-PUB-141205-3
- slc12a8: (curved) WT + MO2-slc12a8 ZDB-PUB-161203-11; (curved) WT + MO1-slc12a8 ZDB-PUB-161203-11
- fgf1a: (kinked) WT + MO1-fgf1a + MO2-fgf1a ZDB-PUB-070122-40
- unm_zf634: (curved) unm_zf634<zf634/zf634>; sj2Tg ZDB-PUB-141127-2
- dnmbp (dynamin binding protein): (curved ventral) WT + MO2-dnmbp ZDB-PUB-160222-3; (curved ventral) WT + MO1-dnmbp ZDB-PUB-160222-3
- ryr1b (ryanodine receptor 1b (skeletal)): (fast muscle cell decreased contractility) WT + MO4-ryr1b ZDB-PUB-111122-6
- unm_tg292c: (curved) unm_tg292c<tg292c> ZDB-PUB-060503-2
- nme7: (increased curvature) AB + CRISPR1-nme7 + CRISPR2-nme7 + CRISPR3-nme7 ZDB-PUB-221220-6
- unm_m746: (curved ventral) unm_m746<m746> (AB) ZDB-PUB-970210-3
- rltgr: (curved) AB/TU + MO1-rltgr ZDB-PUB-171019-6
- dsg2.1: (curved) TL + MO1-dsg2.1 ZDB-PUB-120117-1
- rpl27: (bent) WT + MO1-rpl27 ZDB-PUB-141127-4
- dzip1: (curved ventral) dzip1<tm79a/tm79a> ZDB-PUB-970210-11; (curved) dzip1<tm79a/tm79a> ZDB-PUB-060503-2; (curved ventral) dzip1<ts294e/ts294e> ZDB-PUB-970210-11; 1 more
- ptena: (curved ventral) WT + MO1-ptena ZDB-PUB-050930-12
- ctnnb1: (decreased length) ctnnb1<hg101/hg101> ZDB-PUB-180607-7; (decreased length) w25Tg + MO1-ctnnb1 ZDB-PUB-080722-32; (curved ventral) WT + MO2-ctnnb1 ZDB-PUB-060313-12; 2 more
- esco2 (establishment of sister chromatid cohesion N-acetyltransferase 2): (curved dorsal) WT + MO1-esco2 ZDB-PUB-110609-59
- bap1: (curled) AB + MO1-bap1 ZDB-PUB-100105-30
- daam1b: (bent) WT + MO1-daam1b ZDB-PUB-070409-26; (decreased length) WT + MO1-daam1b ZDB-PUB-070409-26
- fxr1: (decreased length) WT + MO2-fxr1 ZDB-PUB-090807-7; (curvature) WT + MO2-fxr1 ZDB-PUB-090807-7; (decreased length) WT + MO1-fxr1 ZDB-PUB-090807-7; 2 more
- bicdl1: (curved dorsal) WT + MO1-bicdl1 + MO2-bicdl1 ZDB-PUB-100408-14
- hdac8: (curved) AB + MO2-hdac8 ZDB-PUB-180922-8; (curved) AB + MO3-hdac8 ZDB-PUB-180922-8
- rps8a: (bent) AB + MO1-rps8a ZDB-PUB-061229-22
- polr3e: (quality) sin<tr281/tr281> ZDB-PUB-060503-2; (curved) sin<tr281/tr281> ZDB-PUB-970210-11; (curved) sin<tw215/tw215> ZDB-PUB-970210-11; 4 more
- raf1a: (curvature) WT + MO1-raf1a ZDB-PUB-070711-24
- adap2: (bent) AB + MO1-adap2 ZDB-PUB-140513-180; (increased curvature) AB + MO1-adap2 ZDB-PUB-140513-180; (increased curvature) s843Tg; sd2Tg + MO1-adap2 ZDB-PUB-140513-180
- otud5a: (curled) AB + MO1-otud5a ZDB-PUB-100105-30
- rps29: (bent) AB + MO1-rps29 ZDB-PUB-061229-22
- pink1: (decreased length) AB + MO1-pink1 + MO2-pink1 ZDB-PUB-080826-16; (curved ventral) AB + MO1-pink1 + MO2-pink1 ZDB-PUB-080826-16
- urp1 (urotensin-related peptide 1): (curved ventral) WT + MO1-urp1 ZDB-PUB-181114-25; (curved ventral) hsc5Tg + MO1-urp1 ZDB-PUB-181114-25; (curved ventral) WT + MO2-urp1 ZDB-PUB-181114-25; 1 more
- alox12: (bent) AB + MO1-alox12 ZDB-PUB-111207-10; (bent) AB + MO2-alox12 ZDB-PUB-111207-10
- cetn4: (increased curvature) WT + MO3-cetn4 ZDB-PUB-111207-3; (increased curvature) WT + MO4-cetn4 ZDB-PUB-111207-3
- park7: (apoptotic) TL + MO3-park7 ZDB-PUB-090302-27
- abcc6a (ATP binding cassette subfamily C member 6a): (decreased length) WT + MO1-abcc6a ZDB-PUB-100719-4; (increased curvature) WT + MO1-abcc6a ZDB-PUB-150124-4; (curled) WT + MO2-abcc6a ZDB-PUB-130703-22; 1 more
- robo3 (roundabout, axon guidance receptor, homolog 3 (Drosophila)): (movement quality) robo3<tw204/tw204> ZDB-PUB-970210-34; (movement quality) robo3<tx209/tx209> ZDB-PUB-970210-34; (movement quality) robo3<tg224a/tg224a> ZDB-PUB-970210-34
- unm_tt209a: (curved) unm_tt209a<tt209a> ZDB-PUB-060503-2
- septin15: (curved) WT + MO2-septin15 ZDB-PUB-140410-21; (curved) WT + MO1-septin15 ZDB-PUB-140410-21
- znf45l: (curved ventral) AB + MO2-znf45l ZDB-PUB-131218-10
- myo6b: (curved) s356tTg + MO1-myo6b ZDB-PUB-241212-8
- unm_m246: (curved) unm_m246<m246> (AB) ZDB-PUB-060503-2
- tal1: (curved) tal1<t21384/t21384> (TU) ZDB-PUB-070828-1
- gnptab: (curved) WT + CRISPR1-gnptab + CRISPR2-gnptab + CRISPR3-gnptab + CRISPR4-gnptab ZDB-PUB-220914-16
- vtg3: (curved) vtg3<inr102/inr102> (TU) ZDB-PUB-190807-7; (bent) vtg3<inr102/inr102> (TU) ZDB-PUB-190807-7
- gba2: (shortened) WT + MO1-gba2 ZDB-PUB-130131-7; (kinked) WT + MO1-gba2 ZDB-PUB-130131-7
- espl1: (curvature) espl1<cz280/cz280> (WIK) ZDB-PUB-070122-27; (apoptotic) espl1<cz280/cz280> (WIK) ZDB-PUB-070122-27
- ift20: (curved ventral) WT + MO1-ift20 ZDB-PUB-080331-1
- sen: (curved ventral) sen<tm28a/tm28a> ZDB-PUB-970210-11; (curved) sen<tm28a/tm28a> ZDB-PUB-060503-2
- tbxta: (quality) tbxta<m550> (AB) ZDB-PUB-060503-2; (shape) AB + MO1-tbxta ZDB-PUB-070907-29; (decreased length) tbxta<b195/b195> ZDB-PUB-080309-1; 20 more
- chsy1: (morphology) AB/TU + MO1-chsy1 ZDB-PUB-091120-23
- crkl (CRK like proto-oncogene, adaptor protein): (bent) TU + CRISPR2-crkl + CRISPR3-crkl + CRISPR4-crkl + CRISPR5-crkl ZDB-PUB-200615-13
- dsc2l: (curved) TL + MO4-dsc2l ZDB-PUB-120117-1
- atp1a1a.1: (curved) atp1a1a.1<la1/la1> (EKW) ZDB-PUB-060503-2; (curved dorsal) atp1a1a.1<hi3475Tg/hi3475Tg> ZDB-PUB-040708-1; (curved) atp1a1a.1<hi3475Tg> ZDB-PUB-060503-2
- tbx16: (quality) tbx16<m423/m423> (AB) ZDB-PUB-060503-2; (spade-shaped) tbx16<b104/b104> ZDB-PUB-020716-23; (increased size) tbx16<b104/b104> (AB) ZDB-PUB-970210-12; 5 more
- unm_tn20b: (curved) unm_tn20b<tn20b> ZDB-PUB-060503-2
- e4f1: (kinked) WT + MO1-e4f1 ZDB-PUB-110628-8; (morphology) WT + MO1-e4f1 ZDB-PUB-110628-8; (decreased length) WT + MO1-e4f1 ZDB-PUB-110628-8
- prdm1a: (kinked) prdm1a<m805/m805> ZDB-PUB-100929-22
- otud3: (curled) AB + MO1-otud3 ZDB-PUB-100105-30
- plekhg5a: (kinked) WT + MO1-plekhg5a ZDB-PUB-100910-23; (decreased length) WT + MO1-plekhg5a ZDB-PUB-100910-23
- camk2a: (curved ventral) WT + MO1-camk2a ZDB-PUB-140723-10; (curved ventral) WT + MO3-camk2a ZDB-PUB-140723-10
- shoc2: (bent) WT + MO1-shoc2 ZDB-PUB-181018-7
- plk4: (cell apoptotic) AB/TU + MO2-plk4 + MO3-plk4 ZDB-PUB-170214-276
- tdgf1: (curved ventral) tdgf1<tz257/tz257> ZDB-PUB-970210-12; (malformed) tdgf1<tz257/tz257> ZDB-PUB-110609-58; (structure) tdgf1<tz257/tz257> ZDB-PUB-080728-14; 1 more
- chst6: (bent) chst6<ibg1/ibg1> (AB) ZDB-PUB-241207-2; (bent) chst6<ibg2/ibg2> (AB) ZDB-PUB-241207-2; (bent) chst6<ibg3/ibg3> (AB) ZDB-PUB-241207-2
- scrib: (curved dorsal) scrib<rw468/rw468> ZDB-PUB-050419-6; (decreased length) scrib<rw468/rw468> ZDB-PUB-050419-6
- cerkl: (shortened) WT + MO1-cerkl ZDB-PUB-130610-81
- ppargc1a: (curved ventral) ppargc1a<sa13186/sa13186> (TU) ZDB-PUB-201120-93
- smc3: (morphology) AB + MO1-smc3 ZDB-PUB-061108-9; (apoptotic process increased occurrence) WT + MO1-smc3 ZDB-PUB-141108-5; (curved) WT + MO1-smc3 ZDB-PUB-141108-5; 1 more
- sirt2: (morphology) WT + MO2-sirt2 ZDB-PUB-190802-2
- yod1: (curled) AB + MO1-yod1 ZDB-PUB-100105-30
- tcf4: (curved) AB/TU + MO1-tcf4 + MO2-tcf4 + MO4-tp53 ZDB-PUB-110520-8; (curved) AB/TU + MO1-tcf4 + MO2-tcf4 ZDB-PUB-110520-8
- prkci: (curved dorsal) prkci<hi3208Tg/hi3208Tg> ZDB-PUB-040708-1; (curved) prkci<hi3208Tg> ZDB-PUB-060503-2
- crip2: (decreased length) twu34Tg + MO3-crip2 ZDB-PUB-140516-12
- fermt2: (decreased length) WT + MO1-fermt2 ZDB-PUB-080124-8; (decreased length) WT + MO2-fermt2 ZDB-PUB-080124-8
- esr2a: (increased curvature) WT + MO1-esr2a ZDB-PUB-090319-13
- rasa1a: (blood circulation absent) y1Tg + MO1-rasa1a ZDB-PUB-140520-6; (blood circulation absent) sd2Tg; y1Tg + MO1-rasa1a ZDB-PUB-140520-6
- tfr1b: (curved ventral) WT + MO1-tfr1b ZDB-PUB-041130-10
- adsl (adenylosuccinate lyase): (kinked) AB/EKW + MO1-adsl ZDB-PUB-220209-9
- kri1 (KRI1 homolog): (hematopoietic stem cell decreased amount) kri1<cas002/cas002> ZDB-PUB-150704-3
- camk2g1: (curved) WIK/AB + CRISPR1-camk2g1 + CRISPR5-camk2g1 + CRISPR6-camk2g1 + CRISPR7-camk2g1 ZDB-PUB-200403-52; (curved) WIK/AB + MO1-camk2g1 ZDB-PUB-200403-52
- copa: (melanosome absent) WT + MO1-copa ZDB-PUB-041008-8
- ptpn22: (curved) f1Tg + MO2-ptpn22 ZDB-PUB-221228-3
- npc1 (Niemann-Pick disease, type C1): (kinked) npc1<hg37/hg37> (EKW) ZDB-PUB-210317-6; (curved dorsal) npc1<hg37/hg37> (EKW) ZDB-PUB-210317-6; (curved ventral) npc1<hg37/hg37> (EKW) ZDB-PUB-210317-6; 1 more
- pax2a: (curved) WT + MO6-pax2a ZDB-PUB-161203-11; (curved) WT + MO1-pax2a ZDB-PUB-161203-11
- boc: (curved ventral) boc<ty54z/ty54z> ZDB-PUB-101201-47; (curved ventral) WT + MO1-boc ZDB-PUB-101201-47
- notum1a: (curved) AB/TU + MO2-notum1a ZDB-PUB-120607-16
- notch1b: (curved) WT + CRISPR10-notch1b + CRISPR9-notch1b ZDB-PUB-250109-171
- trdmt1: (malformed) WT + MO1-trdmt1 ZDB-PUB-070302-1
- snf8: (curved) NHGRI-1 + MO1-snf8 + MO4-tp53 ZDB-PUB-240301-10
- asy: (curved dorsal) asy<rk12/rk12> ZDB-PUB-090422-9; (curved dorsal) asy<rk13/rk13> ZDB-PUB-090422-9
- kcnk1b: (decreased length) twu34Tg + MO1-kcnk1b ZDB-PUB-160423-2; (increased curvature) twu34Tg + MO1-kcnk1b ZDB-PUB-160423-2
- unm_ty40: (quality) unm_ty40<ty40> ZDB-PUB-060503-2
- bcas2: (increased amount) bcas2<hzu11/hzu11> (AB) ZDB-PUB-181130-2; (decreased amount) bcas2<hzu11/hzu11> (AB) ZDB-PUB-181130-2
- wfs1a: (motor neuron absence of anatomical entity) wfs1a<sa10021/sa10021> (AB) ZDB-PUB-211019-4; (motor neuron spatial pattern) wfs1a<sa10021/sa10021> (AB) ZDB-PUB-211019-4
- pdcd6ip: (kinked) TU + MO2-pdcd6ip ZDB-PUB-181220-7; (curvature) TU + MO1-pdcd6ip ZDB-PUB-181220-7; (curvature) TU + MO2-pdcd6ip ZDB-PUB-181220-7
- unm_m358: (curved) unm_m358<m358> (AB) ZDB-PUB-060503-2
- kras: (curved) WT + MO3-kras ZDB-PUB-120207-4
- twist3: (morphology) zf13Tg + MO3-twist3 ZDB-PUB-200423-7
- ids: (neural tube decreased amount) ia11Tg + MO1-ids ZDB-PUB-170324-4
- fhad1: (increased curvature) AB + CRISPR1-fhad1 + CRISPR2-fhad1 + CRISPR3-fhad1 ZDB-PUB-221220-6
- nampt1: (curved) cz3331Tg + MO1-nampt1 ZDB-PUB-240430-8; (curved) nampt1<t10pm/t10pm>; cz3331Tg + MO1-nampt1 ZDB-PUB-240430-8; (morphology) WT + MO1-nampt1 ZDB-PUB-190802-2
- foxd3: (has extra parts of type melanocyte) foxd3<ct110aRGt/ct110aRGt> ZDB-PUB-121220-10
- polr1a: (shape) polr1a<hi3639Tg/hi3639Tg> ZDB-PUB-150429-13; (decreased length) polr1a<hi3639Tg/hi3639Tg> ZDB-PUB-150429-13
- lrp1aa: (wholly dorsalized) s843Tg; sd2Tg + MO1-lrp1aa ZDB-PUB-120718-11; (wholly dorsalized) s843Tg; sd2Tg + MO1-lrp1aa + MO4-tp53 ZDB-PUB-120718-11
- hspg2: (curved dorsal) WT + MO1-hspg2 ZDB-PUB-080429-1; (curved dorsal) WT + MO3-hspg2 ZDB-PUB-080429-1; (curved dorsal) WT + MO1-hspg2 + MO4-tp53 ZDB-PUB-080429-1; 3 more
- chst11: (kinked) WT + MO1-chst11 ZDB-PUB-090112-5; (curved) WT + MO1-chst11 ZDB-PUB-090112-5; (curved) WT + MO2-chst11 ZDB-PUB-090112-5
- shy: (curved ventral) shy<tf214a/tf214a> ZDB-PUB-970210-25; (curved) shy<tf214a> ZDB-PUB-060503-2; (curved ventral) shy<tf214a/tf214a> ZDB-PUB-070629-15
- dgn: (degenerate) dgn<m372/m372> (AB) ZDB-PUB-970210-18; (degenerate) dgn<m94/m94> (AB) ZDB-PUB-970210-18
- sh3pxd2aa (SH3 and PX domains 2Aa): (pigment cell decreased amount) WT + MO1-sh3pxd2aa + MO4-tp53 ZDB-PUB-110803-32
- mtmr14: (morphology) WT + MO1-mtmr14 ZDB-PUB-100420-43
- zmynd12: (increased curvature) AB + CRISPR1-zmynd12 + CRISPR2-zmynd12 + CRISPR3-zmynd12 ZDB-PUB-221220-6
- loxa (lysyl oxidase a): (curvature) WT + MO2-loxa ZDB-PUB-080512-9
- dhfr: (kinked) WT + MO1-dhfr + MO3-dhfr ZDB-PUB-111129-31
- foxh1: (curved) foxh1<ty68b/ty68b> ZDB-PUB-060503-2; (curved ventral) foxh1<ty68b/ty68b> ZDB-PUB-970210-11; (curved) foxh1<m768/m768> (AB) ZDB-PUB-060503-2
- ddit4: (bent) WT + MO1-ddit4 ZDB-PUB-130118-8; (bent) WT + MO2-ddit4 ZDB-PUB-130118-8
- pycr1a: (apoptotic) pycr1a<cy51/+> (AB) ZDB-PUB-190517-1; (curved) WT + MO1-pycr1a ZDB-PUB-170214-54; (increased curvature) WT + MO1-pycr1a ZDB-PUB-090807-9; 1 more
- unm_m408: (curved) unm_m408<m408> (AB) ZDB-PUB-060503-2; (curved ventral) unm_m408<m408> (AB) ZDB-PUB-970210-3
- hba: (curved) hba<m194> (AB) ZDB-PUB-060503-2
- fzd2: (kinked) WT + MO2-fzd2 + MO3-fzd2 ZDB-PUB-061020-8; (decreased length) WT + MO2-fzd2 + MO3-fzd2 ZDB-PUB-061020-8; (curved ventral) WT + MO2-fzd2 + MO3-fzd2 ZDB-PUB-061020-8
- prkcsh: (kinked) WT + MO1-prkcsh ZDB-PUB-130610-74
- usp13: (curled) AB + MO1-usp13 ZDB-PUB-100105-30
- ak5: (curved) WT + MO2-ak5 ZDB-PUB-161203-11; (curved) WT + MO1-ak5 ZDB-PUB-161203-11
- unm_tl55: (curved) unm_tl55<tl55> ZDB-PUB-060503-2
- ttc12: (curved) AB + MO1-ttc12 ZDB-PUB-221024-1
- usp40: (curved dorsal) WT + MO2-usp40 ZDB-PUB-170204-11
- itga2b: (curled) WT + MO4-itga2b ZDB-PUB-090828-16; (curled) y7Tg + MO4-itga2b ZDB-PUB-090828-16
- sox9b: (increased curvature) WT + MO4-sox9b ZDB-PUB-061031-12; (increased curvature) WT + MO2-sox9b + MO3-sox9b ZDB-PUB-050209-1
- etfdh (electron transfer flavoprotein dehydrogenase): (curved dorsal) etfdh<p6di/p6di> ZDB-PUB-091221-31; (curved dorsal) WT + MO1-etfdh ZDB-PUB-091221-31
- adrb1: (curved ventral) TU + MO3-adrb1 + MO4-tp53 ZDB-PUB-210210-3
- klc2: (curved) WT + MO2-klc2 ZDB-PUB-150920-5; (kinked) WT + MO2-klc2 ZDB-PUB-150920-5; (curved) WT + MO1-klc2 ZDB-PUB-150920-5; 1 more
